excretory duct
Pristionchus pacificus, WormBase anatomy annotations

The extracellular sinus formed by the excretory duct  and pore cells.

Identifier: WBbt:0005777
Parent terms: is a extracellular component; part of excretory duct cell

Genes expressed here (1):
- Ppa-obi-1: WBPaper00045871
